Organism: Mus musculus
Source: miEAA, NPInter mature

microRNAs (10):
mmu-miR-128-3p, mmu-miR-182-5p, mmu-miR-196a-5p, mmu-miR-23a-3p, mmu-miR-23b-3p, mmu-miR-27a-3p, mmu-miR-27b-3p, mmu-miR-3099-3p, mmu-miR-33-3p, mmu-miR-6539

microRNA set: Ss18l1
